Organism: Homo sapiens
Source: singleCellBase
Tissue: Prostate

Markers, PMID 30566875 (7):
- CDH1 (cadherin 1)
- EPCAM (epithelial cell adhesion molecule)
- ITGA6 (integrin subunit alpha 6)
- KRT14 (keratin 14)
- KRT5 (keratin 5)
- NGFR (nerve growth factor receptor)
- TP36

Markers, PMID 31094703 (1):
- KRT13 (keratin 13)

Markers, PMID 31317052 (8):
DKK1, ITGA6KRT6A, KRT14, KRT15, KRT5, MMP9, PDPN, SERPINB13

Markers, PMID 31317052 (1):
- MKI67 (marker of proliferation Ki-67)

Markers, PMID 33032611 (1):
- KRT5 (keratin 5)

Cell type: Basal cells, Prostate
Subtypes: CD271+ basal epithelia; Dividing basal cells
Papers: A Cellular Anatomy of the Normal Adult Human Prostate and Prostatic Urethra | Genomic analysis of benign prostatic hyperplasia implicates cellular re-landscaping in disease pathogenesis | Single-cell RNA-Seq analysis identifies a putative epithelial stem cell population in Human primary prostate cells in monolayer and organoid culture conditions | Identification of a distinct luminal subgroup diagnosing and stratifying early stage prostate cancer by tissue-based single-cell RNA sequencing
